macropinocytosis
Dictyostelium discoideum, Gene Ontology annotations

An endocytosis process that results in the uptake of liquid material by cells from their external environment by the 'ruffling' of the cell membrane to form heterogeneously sized intracellular vesicles called macropinosomes, which can be up to 5 micrometers in size.

Identifier: GO:0044351
Parent terms: is a pinocytosis
Aspect: biological process
Evidence codes: IBA biological aspect of ancestor; IDA direct assay; IEA electronic annotation; IGI genetic interaction; IMP mutant phenotype

Genes annotated directly (34):
- ampA (adhesion modulation protein A): acts upstream of or within, IMP PMID:23126556
- aph1 (gamma-secretase subunit Aph-1): acts upstream of or within, IMP PMID:30806144
- atg1 (ULK family protein kinase): involved in, IDA PMID:39056773
- ctxA (actin binding protein): acts upstream of or within, IMP PMID:41332277
- DDB_G0269934 (Ras GTPase activation domain-containing protein): involved in, IMP PMID:32531280
- DDB_G0271552 (hypothetical protein): acts upstream of or within, IMP PMID:38325371
- DDB_G0272368 (hypothetical protein): acts upstream of or within, IMP PMID:22809629
- DDB_G0274871 (hypothetical protein): acts upstream of or within, IGI with hgsA PMID:38325371
- DDB_G0282853 (hypothetical protein): acts upstream of or within, IMP PMID:32850852
- DDB_G0284167 (RNA recognition motif-containing protein RRM): acts upstream of or within, IMP PMID:41332277
- DDB_G0285927 (aminoadipate-semialdehyde dehydrogenase-phosphopantetheinyl transferase): acts upstream of or within, IMP PMID:41191498
- DDB_G0291275 (hypothetical protein): acts upstream of or within, IMP PMID:35493081
- gefF (Ras guanine nucleotide exchange factor): acts upstream of or within, IMP PMID:30967009
- hgsA (hydroxymethylglutaryl-CoA synthase): acts upstream of or within, IGI with DDB_G0274871 PMID:38325371
- mhcA (myosin II heavy chain): acts upstream of or within, IMP PMID:41332277
- ncstn (gamma-secretase subunit): acts upstream of or within, IMP PMID:30806144
- pikA (phosphatidylinositol-4,5-diphosphate 3-kinase): acts upstream of or within, IMP PMID:23843627; IGI with pikB PMID:9405319
- pikB (phosphatidylinositol-4,5-diphosphate 3-kinase): acts upstream of or within, IMP PMID:23843627; IGI with pikA PMID:9405319
- pikF (phosphatidylinositol 3-kinase): acts upstream of or within, IMP PMID:23843627
- pkbA (AKT family protein kinase): acts upstream of or within, IMP PMID:22266904
- pldY (phospholipase D3): acts upstream of or within, IMP PMID:38325371
- psenA (peptidase A22 family protein): acts upstream of or within, IGI with psenB PMID:30806144 | involved in, IEA
- psenB (peptidase A22 family protein): acts upstream of or within, IGI with psenA PMID:30806144 | involved in, IEA
- racB (Rho GTPase): acts upstream of or within, IMP PMID:36897976
- rasG (Ras GTPase): acts upstream of or within, IMP PMID:23843627; IMP PMID:30967009 | involved in, IBA
- rasS (Ras GTPase): acts upstream of or within, IMP PMID:23843627; IMP PMID:30967009 | involved in, IBA
- rasV (Ras GTPase): acts upstream of or within, IGI with rasY, rasX, rasW PMID:38325371 | involved in, IBA
- rasW (Ras GTPase): acts upstream of or within, IGI with rasY, rasX, rasV PMID:38325371 | involved in, IBA
- rasX (Ras GTPase): acts upstream of or within, IGI with rasY, rasV, rasW PMID:38325371 | involved in, IBA
- rasY (Ras GTPase): acts upstream of or within, IGI with rasX, rasV, rasW PMID:38325371 | involved in, IBA
- rgaA (IQGAP-related protein): acts upstream of or within, IMP PMID:41332277
- scrA (hypothetical protein): acts upstream of or within, IMP PMID:11683394
- tpp1 (peptidase S8 and S53 domain-containing protein): acts upstream of or within, IMP PMID:31100984
- vasP (vasodilator-stimulated phosphoprotein): acts upstream of or within, IMP PMID:35101769

Genes annotated directly: involved in, IBA (9):
rsmA, rasB, rasC, rsmB, rasD, DDB_G0293786, DDB_G0280437, rasZ, rasU
